Organism: Homo sapiens
Source: miEAA, miRTarBase mature

microRNAs (1):
- hsa-miR-335-5p

microRNA set: CACNG4
